Organism: Homo sapiens
Source: miEAA, miRPathDB GO Biological process mature

microRNAs (1):
hsa-miR-29c-3p

microRNA set: retinal blood vessel morphogenesis
